# MP_ABNORMAL_AXON_PRUNING

Organism: Mus musculus
Source: MSigDB 2026.2.Mm, Mammalian Phenotype Ontology

defects in the developmental elimination of axons that fail to participate in an active neuronal circuit by retraction, degeneration, shedding or other mechanism

Members (9):
- Bdnf (brain derived neurotrophic factor)
- Chn2 (chimerin 2)
- Efnb3 (ephrin B3)
- Ephb1 (Eph receptor B1)
- Ephb2 (Eph receptor B2)
- Ephb3 (Eph receptor B3)
- Lnx1 (ligand of numb-protein X 1)
- Ngfr (nerve growth factor receptor (TNFR superfamily, member 16))
- Plxna3 (plexin A3)

Exact source: MP:0008960
